# abnormal iron homeostasis

Organism: Rattus norvegicus
Source: Rat Genome Database, Mammalian Phenotype annotations

anomaly in the processes involved in the maintenance of an internal equilibrium of iron that normally is a cofactor in the heme of hemoglobin, myoglobin, transferrin, ferritin, and iron-containing porphyrins; it is an essential component of enzymes such as catalase, peroxidase, and various cytochromes

Genes whose perturbation gives this phenotype (1):
- Slc11a2 (solute carrier family 11 member 2): PMID:9448300; PMID:14675167

Further genes annotated to more specific terms (2):
Atp7b, Cp

Identifier: MP:0005637
Parent terms: is a abnormal ion homeostasis; is a abnormal mineral homeostasis
Child terms with annotated genes: abnormal iron level (2)
